# autosomal dominant Charcot-Marie-Tooth disease type 2K

Organism: Homo sapiens
Source: GenCC gene-disease validity submissions

Genes (1):
- GDAP1 (ganglioside induced differentiation associated protein 1): supportive (autosomal dominant, Orphanet) PMID:20301462

Identifier: MONDO:0020558
